Gene set: TYK-NU
Species: Homo sapiens
Database: Harmonizome dataset Klijn et al., Nat. Biotechnol., 2015 Cell Line Gene Expression Profiles
Set type: cell line
Association: gene-cell line associations by differential expression of gene across cell lines
Measurement: gene expression by RNA-seq

High expression (1217):
BCL6B, PPP1R3B, TMEM39B, DRP2, APLN, HEY1, ZC3HAV1, SNRK, TBC1D25, COG5, PRR29, ROBO3, PLEKHG5, FEZ2, UTP25, PKIG, BCAR1, ZEB1, SNORA60, SP100, PNPT1, HSPA5, IFIT3, CTTNBP2NL, CDC14A,
TECPR1, MCAM, IGF2BP3, RNF19B, IRAK2, OAS2, IFIT2, ZNF449, SNHG11, PLCD4, CDK17, PROCR, OSCAR, MAP4K4, HMOX1, MERTK, TMEM237, ARHGAP24, BCL10, RICTOR, PPIL3, USP18, DUSP1, DUS4L, SMARCAL1,
COPS6, TM4SF1, CCDC15, SNORD63, OAS3, EIF2AK2, PTPN12, TRIM5, EBNA1BP2, LOC646626, SLC46A3, IRF7, GMPPA, KMT2E, SFR1, OASL, NOS3, BATF2, ZFP69B, RBM43, SCARF1, ZNF438, STEAP1, MACF1, VAMP5,
LRRC70, KRABD4, SACS, YES1, ITGA10, TRIM78P, RIGI, HDAC9, IFIT1, ARHGEF3, ANKRD31, SOX7, FBXO16, ZC3H12C, EGFL7, FLJ42351, TSC22D2, ZSCAN20, ATG9B, TAF1, MITD1, PARP12, SLC38A2, PCDH12, CEP126,
SCP2, STK40, CYP20A1, PRKCE, MYSM1, MAP4K3, HELZ2, ESAM, MLKL, ACOX2, GORAB, BCAP29, ZNF674, UAP1, SNX29, HSPA9, SLC4A9, YPEL2, GNL2, TNFRSF25, CMSS1, PDPR, BRCA2, HBP1, MMRN2,
DDX60L, PPP2R2A, ISG15, TTC7B, MYO10, PTP4A2, RIPOR1, BCL7B, SHC1, ZPR1, LINC00471, ORAI1, ANGPT2, ALS2, LARP7, SLC24A1, CBL, SP110, BNIP1, KPNA4, DECR1, DOCK6, SPRED3, LARS1, BET1,
NPHP3-ACAD11, SESN2, FTCDNL1, SNIP1, RBM44, ACAD11, TNFRSF10A, ZGRF1, CARD8-AS1, CARD8, C20orf96, DDIT3, CFAP298, SRFBP1, GPKOW, OAS1, SNAPC2, TMEM170A, DUSP6, SIRAL1, KLF6, THSD1, IFIH1, CLK1, SP140L,
UTP14A, TMEM88, MKLN1, RGS3, WDR13, HBEGF, MED8, TPK1, NYAP1, CDC42EP3, CASS4, ZNF354B, ASB1, SLC4A7, PBDC1, FLJ44635, FICD, LOC283922, CARS1, RIOK2, FOXN2, RBM28, ZNF621, ZNF3, ZNF684,
MIR590, RBM3, DHDDS, DNAJB9, TXNRD1, RHOC, TBC1D8, GARS1, FKBP1A, SNORD12B, ZC3H8, BLZF1, CSNK1A1, NPHP3-AS1, NEK10, PTCD2, STPG1, SPRY2, CKAP2L, MPZL3, LOC100506674, LIPT1, NEK3, TMEM209, FAM43A,
SAMD9, UBC, SLC12A6, ELOVL1, FGGY, YARS1, ZCCHC2, STAT1, TVP23C, SHFL, RAI14, SNORD75, RASIP1, EDEM2, MIR616, C1orf52, RNF32, GPAT3, ALKBH8, TMEM35B, AARS1, RSU1, ADGRG4, PNP, SH3TC1,
SNORA69, ZC3H15, ZNF280C, POC5, DNAJC2, ZNF274, ATP2B4, MAFF, GCNT7, HLA-E, SCAMP1-AS1, CTNNBIP1, ARR3, WRN, GRAMD1B, SCARNA16, CPM, NSUN4, PLEKHA3, LYSMD3, NDUFAF2, DNAJC10, MAP1LC3B, SNORA71E, RELA,
JUN, PCOTH, ZBTB8A, FRY, MATN1-AS1, CHIC1, LOC643770, ZMYM1, ANKRD11, NBPF15, MRPL15, SRP19, DRC9, PARP9, DELE1, MAP1LC3B2, DTX3L, VEPH1, RLIM, TPR, MKLN1-AS, JMJD1C, TNFRSF10A-DT, LRRFIP1, HYLS1,
IFI35, MATN1, RAPH1, TTLL13, PRKAG2, TSPYL2, STING1, ATG13, POMGNT1, RAP2B, FLACC1, AIRIM, STX12, TIPIN, ARMCX5, TMEM231, TCHP, CCDC112, HARBI1, SNORD38B, UBXN8, CCDC82, SEC14L1, KLF2, GLIS3,
ARPC1B, LOC100506014, ZNHIT6, LINC-PINT, LOC155060, PFDN2, PGAP1, CCDC7, ZFP69, PVR, AP4B1-AS1, GOLGA1, TYW5, AP4B1, KPNA6, MIR186, HMMR, DUSP12, USP53, ALAS1, UTP15, HSPBAP1, MRNIP, ZNF222, TAF1L,
CSNK1G3, NRSN2-AS1, GCC1, PPP1R18, TAF1D, OCLM, SNORA71A, TMEM161B, SEC24D, LOC100130691, PLK2, MIR4258, PARP14, RILP, IFI6, PNPLA8, CREBRF, TMEM39A, PJVK, BANP, N4BP2, ARMCX3, BRAF, WDR12, PARP3,
FLJ21408, TRMT2B, TRIB3, THAP9-AS1, ARMCX3-AS1, ARAP3, ZYX, RTCA, MAST4, SNORD46, RELB, TRIP12, C1QTNF9B, SNHG1, RP9P, TRIM21, TAF9, ZCWPW2, NMI, PPM1J, CBLL1, ACCS, ZNF281, RNASEH1-DT, IFITM3,
ZNF140, BZW1, SNRNP27, SNORA5C, PSMD6-AS2, C1orf174, PPM1F, DEDD, GLTP, TBC1D8B, CFLAR-AS1, KDM4A, FAM131A, SNORA5A, UBA6-DT, ZNF202, SF3A3, MARCHF7, FBXO11, AFF4, SNORD21, RPF1, STRADB, ARHGAP31, ZBED3-AS1,
TNFRSF10B, TXNL4B, FARSB, TRIM38, LOC100268168, PLA2G4C, FBXO4, LOC100130428, PTPRM, SWAP70, RASA2, DDX19B, ARPC1A, CCZ1B, LOC100507554, CCT6A3P, SQSTM1, TXLNA, WDR19, SLC23A3, SNORD15A, DZIP3, CHM, SNORA70, HEATR1,
LOC100286925, HERC6, NUDT13, ZNF513, PRIMPOL, KLF11, APLF, CCDC86, CFAP57, DHX29, IFNGR2, AP4M1, FNIP1, SNHG20, EID3, RINT1, WSB1, AMDHD1, CWC27, LOC728730, ODR4, IFI16, GNPDA1, DHX58, LSM10,
SPACDR, MRPS5, NFKB2, NFYC, FAAHP1, PLTP, CD68, ARMCX6, SPATA1, CDC20, ST6GALNAC4, SMOX, ODF2L, TMEM69, CNKSR3, PEAK1, SEPSECS, STK25, RPL32P3, CEP164, TSSK3, CHEK1, SREK1, ZFAND2A, PXN,
TAF1A, RAP2C, NPHP3, PDIA4, CEND1, ANKAR, MXD1, FNBP4, PLXNA2, FAM107B, SRPRA, PTK2, CYB5R2, ACOT7, THOC2, SLC41A1, C8orf58, GARRE1, SSBP3, PFN4, PPIG, TMSB10, IFIT5, PWP1, RRAGC,
COQ10B, ADORA2B, ANGPTL6, DIAPH2, BPGM, TBCEL, CNOT4, THUMPD2, WDR75, ZMYM6, INTS12, KDM4D, MMP14, STAG3L4, CCNB3, NOCT, MSANTD2, GRIPAP1, FBXO31, RWDD2B, ZNF841, EGR1, EXOC1, IFTAP, BAG3,
ZNF239, BTNL9, IGF2BP2, MED19, CDC42EP2, ZNF354A, MSTO1, MOV10, LOC100287329, LGALS8, ZNF26, SERPINB8, AAK1, SPRY4, LOC100507507, CHMP5, SMARCA1, ELK3, NUDT7, GCFC2, NOD1, CDCP1, CREB5, SYNPO, DOCK10,
DUSP7, JAM3, KYAT3, STARD3NL, TEX14, BCAS2, SNORD38A, HSCB, RNF25, PORCN, CCNL2, PRRC1, NFAT5, MSTO2P, LTBP2, NKAP, ESF1, TRAF1, PSMD14, ZNF678, ZNF23, SNORA71B, SNHG15, RPL36A, DNAJC24,
CCDC191, ZDHHC1, LOC652276, PLK3, FHL1, ITSN2, APOOL, SH2D3C, MTMR9, CELF1, MAPK11, PLSCR1, IRF9, POLR3D, MANF, MGAT4A, NAGS, SLC35F2, ELK4, PINX1, HUS1, AVL9, EMP1, SEC61A1, CAPS2,
SNPH, TTN-AS1, CCT6A2P, LPIN1, LEKR1, ANKRD28, LSMEM1, PNO1, GOLGA6L5P, R3HDM1, MECOM, PRICKLE3, BIN1, RNF216, ZNF233, FTSJ1, ZRANB2, RAB41, MRPL52, DIMT1, TRAPPC3, SNORD6, RBM48, GNL3L, RNASEH1,
TRIM25, DNASE1L1, ERN1, ZNF394, CREM, LINC01004, SNORD15B, SUPT7L, LGALS8-AS1, PSMB2, AXDND1, CCDC90B, FOXJ3, FKBP1A-SDCBP2, SNORD103B, LOC644794, SLC37A3, NFYC-AS1, CPSF4, GNA15, RECQL, TOMM7, ITSN1, SLC20A1, LOC653739,
ATF2, EPOR, SND1, SLC33A1, BRWD3, MAP7D1, CNTF, BIRC3, JAK1, TCAF2, ADAM17, RBMX2, ITPKB, CEP41, GLIPR1L1, BTN2A3P, ADAR, IPO11, ARCN1, FKBP14, HIVEP1, NBN, SCMH1, PMS2P5, KLHDC4,
IKBKB, STEAP2, NRCAM, RALGAPB, TOE1, CTU2, FYRD1, SMAD1, ANK2, EIF2B3, HARS2, CAP1, WDR45, BOD1, RPS6KC1, EPRS1, NIT1, INPP1, PIKFYVE, LOC441124, ASNS, ZC3HC1, UFM1, C1orf50, ERI1,
BTF3, IFT56, NBPF11, ZNF277, OTUD5, SZT2, ATP6V1E2, FOSL1, SGO2, VPS50, SMURF2, RBM22, SDAD1, HERPUD1, NIBAN1, ANK1, MAP4K2, PRXL2C, NEIL2, CASP4, ZSCAN21, ETS1, MAP2K1, MIR4263, SNORA41,
ENKUR, SYTL4, TMEM126B, FAM229A, TRAPPC13, BIRC2, LNPEP, RP9, RBM33, CCDC150, SNORD103A, METTL8, RPGR, FAM114A2, ARHGAP29, PDIA5, HDLBP, PHKG1, NOP58, AP5Z1, MIR324, CMTR2, TFPI, TUBB6, SNORD58A,
SLC38A1, ASL, BOLA2B, NBPF12, YRDC, SRSF4, AMBRA1, DUSP5, PHF11, POLB, SNORD51, OGT, SRGAP2B, KIF13B, SNORD73A, MIR3651, CCDC93, IER3, POLR3G, NIFK, INPP5B, AURKC, CCN1, NPPA-AS1, FRMD4A,
NR4A2, CLIP2, RPL23AP7, LUZP1, MCTS1, ABCF2, UIMC1, ZNF467, SNORA84, HECW2, ZMYND8, ZNF391, DLGAP1-AS2, SNORA40, SDCBP2-AS1, PATL2, IFRD1, CFLAR, TSLIG1, ALG13, PGM2L1, OCRL, MAP7D3, MAK16, LURAP1L,
NFE2L3, STX1A, ARL13B, ZFP91-CNTF, INPP5F, GYG1, NBAS, MORN3, LAMB1, OSBPL6, LOC100128653, KBTBD2, NPPA, LOC100507546, ZNF800, DRC12, RTN4RL2, PLPP5, CCDC9, SNORA18, GTF3C3, RAB33B, KIN, SSH1, THADA,
ATG12, NCEH1, USP15, CELF5, H1-0, TRIM46, SNORA50A, RBAK-RBAKDN, LINC00174, TIPARP, ZFP91, RASSF3, SYT11, RNF181, QTRT2, SNORA53, TNKS, MIR4315-2, SRI, LOC653160, ORC5, NLRC4, SNORD4B, MIR4653, EHD4,
RHEBL1, DMTF1, ING3, ISG20, PMS2CL, FAM199X, SARS1, RAB27B, LRGUK, RPE, SEC23B, FAM241A, DFFA, F8, ZNF107, CCNH, SOX13, KRIT1, RAD50, NMD3, DLL4, LYL1, ZNF84, SNORA55, PSMD7,
ARL13A, MEF2D, SLC9A1, ARL2BP, CWC22, DCTN1-AS1, SNORD12, APLP2, DNAJC18, PPP1R15A, SAMD9L, RGS20, DYNLT4, RPSAP9, SMG7-AS1, TMEM87B, CRIM1, ZCCHC9, BUD31, ZFAS1, VPS8, ATRX, SETD9, TRIT1, NSMAF,
MIR3153, KDM4A-AS1, BSX, SNORD68, NUDT17, MTIF2, GRPEL2, PARVB, AHSA2P, LOC100287497, CHD1, GATA2, ARHGEF2, MYH16, SNORA72, ZRANB2-AS1, NIFK-AS1, THAP1, SNHG12, EXOC4, TMEM150A, AMN1, EBLN2, CHST6, RRAS,
SMG1P2, PABIR3, AZI2, LINC00467, MASTL, BRI3, LOC401320, RNF220, SNORA8, SLFNL1-AS1, AFAP1L1, FEM1C, CTBS, NDUFS4, CHCHD3, RPL26L1, CCNO, CCDC163, ALDH1L2, TMCC3, TPM3, XRCC4, SBDSP1, AGO3, EIF4EBP1,
NPHP1, CUL2, KLF10, PIP4P2, PHF21A, SNORD95, SNORA5B, CSRNP1, TXNDC9, EML2-AS1, HYOU1, ZNF19, IQUB, LINC01347, RHOBTB1, NFKBIA, PIAS3, CGNL1, APH1B, NBPF8, YJU2B, GCLM, SNORD77, ZNF783, CDC73,
MLLT10, NOXRED1, ANKHD1-EIF4EBP3, RMDN1, PABPC1L, LOC100507071, RBM45, SDE2, UNC13A, POLK, KCTD12, ELK1, ZBTB49, SLC16A13, SIK3, METAP1D, CEP83, CCDC17, CFAP96, ANKHD1, USP12, ATP11C, USP27X-DT, USP4, SH2B3,
VPS11, HHEX, SLC17A7, BMS1P4, LRRC8C, PUM1, ZNF2, STIL, ARL5B, LOC493754, HOMER3, TMCC1-DT, UBE2Q2P1, RGMB-AS1, UBXN1, TAF6, USF1, ARRDC3-AS1, TCERG1, C5orf24, DDX60, DCAF4L1, HMBOX1, FAM86C1P, UPF3B,
LRIG2, SORBS3, OPTN, ITPRID2, HADHA, PHF14, AMPD2, CLCN6, TMPO, PPP1R35, RAPGEF1, EIF2B2, VPS4A, MEAF6, PMS2P3, MBNL2, EIF2S2, HDAC8, KIF3C, SNORD5, KLHL27, UBA5, LOC653712, PRKACB, SLC26A5,
LINC01000, SNORD76, DAP3, POT1, LOC100289230, INTS4, TRAF6, PUS10, COMMD10, SNX2, VPS37A, KMT2E-AS1, SYVN1, YBX1, PGF, OTUD6B, EML6, KIRREL2, EP400P1, DCP1A, DMC1, ZKSCAN5, H2BC15, TIGD6, SNORA13,
SNORD14E, PDE2A, DDX59, NAMPT, WDFY1, TAF1B, PICALM, PMS2P2, PLEKHA4, ADAMTS13, NOL10, DNAH6, SNORD45B, POMP, TICAM1, ZNF777, GAS5, HSP90B1, MIR17HG, CTSS, ADPRM, RPL10, CC2D1B, LCA5L, CCDC85B,
TRIM66, PHYKPL, FOSB, RAB24, SMC6, SUSD5, IL4R, WASHC2A, POLR1F, ERICH1, GTF2H2C_2, AKIRIN1, SLC16A1-AS1, TMEM220, WWC2, MTMR9LP, GLRX2, SNORD47, NFXL1, DRC8, TTC9C, PTCD1, AMT, CAPRIN2, CCNL1,
TCEAL9, ZC2HC1A, MOK, FBXO43, MIR761, KCMF1, SNORD79, PMS1, MST1P2, SNORA9, PUM3, SAMHD1, TRIM69, TNFRSF19, LOC100652897, UTP4, PPWD1, SAMD13, RFX3, CCDC122, CFAP418, GTF2H2, AGK, UGGT1, GTF2H2C,
KLHL5, SPA17, ABCB8, NOP10, NANP, MDH1B, LOC100506083, PATL1, SNRNP40, PXN-AS1, SMARCAD1, WDR43, PTGDR2, MTFR1, CATSPERH, SPATA31H1, SNORA52, GNB2, PGGHG, SPATA2L, KDM3A, ELL2, ABL2, WDSUB1, MCF2L2,
GOLT1B, MIR4271, AKAP10, YIPF6, SENP7, SH3GLB1, DENND3, SOCS1, ARMC10, IL6ST, LOC100652925, SUGT1, KATNAL2, CAST, NFKBIL1, LOC284009, CAV2

Low expression (389):
CNPY2, PIK3R2, TSPYL1, PICK1, ZNF699, PCMT1, RNASET2, ZHX2, ZCCHC24, SPTB, PDE4D, LRRC37A2, PFKFB2, FAABTP, RETREG3, FBXO44, GJD3, CARMIL1, ZNF559-ZNF177, TSC22D3, DNM3, FAM120B, MAP3K9, CREG1, STARD4,
TNFRSF21, LOC642852, RDM1, PAIP2B, TMEM165, KIAA2013, MRTFB, CCDC125, STAMBPL1, CCNC, CELSR2, SLC25A46, ZNF177, PRR5, PRNP, OGFOD3, ULBP1, CHPF, BLOC1S1-RDH5, RNF167, RNGTT, AKAP6, REPS2, PHF10, EIF4E3,
AP5M1, NEDD4L, MRPL18, ICOSLG, SLC35E1, BLOC1S1, SVIP, TXNDC12, VTA1, TMEM179B, PDXDC1, H3P6, ATL1, RCN2, NUP43, DLX4, TMEM203, WHRN, AKT2, TULP4, SLC24A5, TENT5A, MYO18A, DNAJB1, SYNCRIP,
SURF1, RHOB, STXBP5, PCNX2, ULBP3, CDC50A, TTYH2, LOC100131373, AHDC1, AANAT, EIF4EBP2, SLC25A4, DYNLL2, MIEF2, TECR, FUCA1, TMEM129, COX7A2, FBXO25, RTN4R, AMD1, PARD6B, FUT2, SLC5A3, KLLN,
LRRC45, MACROD2, BAMBI, PSMB1, ZDHHC13, ZNF462, JPT2, SF3B5, RARS2, TP53INP1, BDH1, FBXO6, SLC37A1, ARID1B, MMS22L, NDRG1, SHTN1, LOC100506411, CD101, DGCR6, DYRK2, GMPR, PREP, PRKCSH, EIF4A3,
DOP1A, DGCR2, CTSH, ZNF585A, IRF2BP1, OBSCN, IGF2R, SLCO3A1, CSGALNACT1, KIAA0930, SPECC1, PDLIM1, CYB561, DHCR24, HMGB3, PPIF, NUDT16L1, ACOX1, SHMT1, SLC67A1, ANKRD6, CXXC5, CABLES1, BACH2, FLVCR2,
SLC25A1, SENP6, LEMD3, PPM1H, PIGQ, PCED1B, SLC38A10, ATXN1, CPPED1, TNRC6C, SLC25A27, DCAF7, ULK2, HACL2, SDF2, LOC143666, HSD11B2, USP7, OSBPL10, NUAK1, HINT3, ISCA2, SUMO2, CCDC149, GPC1,
PLPP3, ZMYND19, PIP4K2C, LRRK1, LLGL2, PDZD8, SEPTIN9, SESN3, TOB1, BCLAF1, TBC1D2B, DNAJC15, ARRDC4, ZNF22, S1PR2, PTENP1, LOC399900, NUAK2, SLC37A4, HSPA12A, TOB2P1, HDAC2, ABLIM1, MAP3K21, EZR,
AMIGO1, TENT5C, COMT, LYRM2, ZSCAN16, DOLPP1, INKA2, RUNDC1, SAMD12, VDR, GDE1, RASD2, ST6GALNAC2, MFNG, IMP3, CFD, SLC39A6, MAP3K1, GOPC, CNFN, SLC2A12, RAB11FIP4, SMC1B, IFI30, TRIB2,
TRIM59, BRI3BP, STX7, ARL4C, PADI2, FLOT2, MAP3K4, RTL10, MAZ, CTPS2, PRDX2, CDIPT, AKAP1, MYH11, SLC39A3, FGFR3, CISH, DNAH7, C6orf120, TMT1A, KCNK6, FMN1, STXBP5-AS1, NDRG2, IGSF3,
SLC22A23, PRICKLE2, STK38, SUFU, PSD4, ECT2L, XKR8, SLC38A12, PIP4K2B, SMAD7, JAKMIP3, SMPD2, DIDO1, MLYCD, LGR4, SIPA1L2, CYFIP2, SUPT4H1, INPP4B, EXPH5, ARL6IP1, MGAT5B, HMGN3-AS1, SLC25A10, MPC1,
GLUL, COLGALT1, OIP5-AS1, PPFIA4, H3-3B, NEO1, TIAM2, ORMDL2, CIAO2A, CEP20, YIF1A, DDX23, FAM53B, MAP7, NT5DC2, PTPN3, ANXA6, GATD3, PRAG1, CLU, SRGAP3, MAPKAPK3, IRS2, TIMM29, BRME1,
LARGE1, GOLGA2P5, FOXO3, NUBP2, PXMP2, ME1, ZNF615, WTAP, BCKDHB, OBSL1, YPEL3, CLCN4, PEX6, GAS6-AS1, STAMBP, KLHL25, BIK, EPM2A, REV3L, NPC2, NR4A1, SERHL, JAG1, HIVEP3, SLC39A9,
RRP15, DALRD3, ALKBH5, PLCB2, PLXNB2, NKD1, ZDHHC12, GTSE1-DT, TPSG1, EMC10, MBD3, SNRNP25, IL6R, TSPOAP1-AS1, CORO2A, TSSK2, AP1G2, RPS6KA2, UBL3, ZNF652, ALDH3B1, PARD3B, ZBTB24, ANKS1A, SOCS7,
KLC3, SEMA4D, MIR4761, TSPAN15, MRPS7, TPD52L1, MED12L, DENND2D, PDK3, SYNE3, ACAT2, MRPS6, WDR6, CERS4, PCYOX1, FANCF, TRMT11, PAG1, RAB20, CALM2, LBH, GINM1, ARHGAP44, CENPW, QRICH2,
MEGF8, ROR1, ARMC7, AKIRIN2, GALNT18, HSPB6, RASGRF1, MYEF2, CNPY3, CRKL, LMBRD1, PIGM, SNHG28, IGSF8
